Compounds and their targets, Probes & Drugs
Organism: Homo sapiens
Each line gives the genes, then the name.

MYC (biochemical pActivity 4.62); NR4A1 (biochemical pActivity 6.21) -> CHEMBL1332168
MYC (biochemical pActivity 4.94); NR4A1 (biochemical pActivity 6.03) -> PD227076
MYC (biochemical pActivity 5.24); MAX (cellular pActivity 4.42) -> c-Myc Inhibitor
MYC (biochemical pActivity 5.55) -> PD017807
MYC (biochemical pActivity 6.52); TOP1 (inhibitor) -> INDOTECAN
MYC (biochemical pActivity 6.96); TDP1 (biochemical pActivity 5.21); TDP2 (biochemical pActivity 5.2) -> LMP517
MYC (biochemical pActivity 7.16) -> INDIMITECAN
MYC (biochemical pActivity 8.19; cellular pActivity 6.0); MAX (biochemical pActivity 7.87) -> KJ Pyr 9
MYC (cellular pActivity 5.21) -> KI-MS2-008
MYD88 (biochemical pActivity 4.28) -> MyD88-IN-1
MYD88 (biochemical pActivity 4.82) -> MyD88-IN-2
MYH2 (biochemical pActivity 4.55) -> (S)-nitro-Blebbistatin
MYH2 (biochemical pActivity 5.14) -> JB002
MYH2 (biochemical pActivity 5.68); MYH4 (biochemical pActivity 6.4); MHCA (biochemical pActivity 5.64) -> (S)-4'-nitro-Blebbistatin
MYH2 (biochemical pActivity 6.02); KMT2A (biochemical pActivity 4.45); MEN1 (biochemical pActivity 4.45) -> (S)-blebbistatin
MYH7 (inhibitor); MYBPC3 (inhibitor) -> aficamten
MYLK (biochemical pActivity 5.0); ELAVL1 (biochemical pActivity 7.24) -> MS-444
MYLK (biochemical pActivity 6.05); MAPK14 (biochemical pActivity 4.96); AKT1 (biochemical pActivity 5.07) -> PD129776
MYLK (biochemical pActivity 7.3) -> MLCK inhibitor peptide 18
MYLK2 (biochemical pActivity 5.29); MYO5A (biochemical pActivity 5.92) -> PENTABROMOPSEUDILIN
MYLK4 (biochemical pActivity 6.26); ROCK2 (biochemical pActivity 9.7) -> (rac)-AR-13503
MYOF (biochemical pActivity 5.88) -> WJ460
MYOJ (biochemical pActivity 4.0) -> PENTACHLOROPSEUDILIN
N (inhibitor; drug target) -> RSV-604
NA (biochemical pActivity 4.2); COPS5 (cellular pActivity 5.46) -> DEOXYSHIKONIN
NA (biochemical pActivity 4.33); TOP1 (cellular pActivity 4.11) -> Isoarnebin I
NA (biochemical pActivity 4.39); REP (biochemical pActivity 5.99) -> β-Hydroxyisovalerylshikonin
NA (biochemical pActivity 4.57) -> PD005487
NA (biochemical pActivity 5.0); NEU3 (biochemical pActivity 5.6) -> BCX-140
NA (biochemical pActivity 5.1) -> A-192558
NA (biochemical pActivity 5.21) -> Alnustone
NA (biochemical pActivity 5.38) -> (S)-1,7-Diphenyl-6(E)-hepten-3-ol
NA (biochemical pActivity 5.51) -> LANINAMIVIR
NA (biochemical pActivity 5.98) -> KATSUMADAIN A
NA (biochemical pActivity 6.31) -> PD007501
NA (biochemical pActivity 6.39) -> PD007143
NA (biochemical pActivity 6.5); NEU2 (biochemical pActivity 4.36) -> Des(carbamimidoyl) zanamivir
NA (biochemical pActivity 8.4) -> PD006966
NA (biochemical pActivity 8.4) -> GS-4071
NA (biochemical pActivity 8.4); NANA (biochemical pActivity 5.75); NANH (biochemical pActivity 9.0) -> Oseltamivir Acid
